myofibrillar myopathy 7
Danio rerio, Alliance of Genome Resources disease annotations

A myofibrillar myopathy that has material basis in homozygous mutation in the KY gene on chromosome 3q22.

Identifier: DOID:0080098
Synonyms: KY-RELATED CONDITION; MFM7
Parent terms: is a autosomal recessive disease; is a myofibrillar myopathy; is a Muscle Hypertonia
Evidence codes: IEA electronic annotation

Associated genes (1):
- ky (kyphoscoliosis peptidase): implicated via orthology, IEA based on KY (Hsa)
